Organism: Danio rerio
Source: Gene Ontology annotations
Aspect: biological process
Evidence codes: IBA biological aspect of ancestor; IMP mutant phenotype; ISS sequence or structural similarity

Genes annotated directly (4):
- fxr1 (FMR1 autosomal homolog 1): involved in, ISS
- il10 (interleukin 10): acts upstream of or within, IMP PMID:32641385
- metrnla (meteorin like, glial cell differentiation regulator a): involved in, ISS
- nlrc3l (NLR family, CARD domain containing 3-like): acts upstream of or within, IMP PMID:24316075

Genes annotated directly: involved in, IBA (13):
acod1 fem1a fndc4a fndc4b nr1h3 nr1h5 ptger4b si:ch211-170d8.8 tnfaip3 tnfaip6 tnfaip8l2a tnfaip8l2b uacaa

Further genes annotated to more specific terms (1):
- extl3 (exostosin like glycosyltransferase 3)

GO term: negative regulation of inflammatory response
Any process that stops, prevents, or reduces the frequency, rate or extent of the inflammatory response.
Identifier: GO:0050728
Synonyms: anti-inflammatory response; down regulation of inflammatory response; down-regulation of inflammatory response; downregulation of inflammatory response
Parent terms: is a negative regulation of defense response; is a negative regulation of response to external stimulus; is a regulation of inflammatory response
Regulates: negatively regulates inflammatory response
Child terms with annotated genes: negative regulation of inflammatory response to wounding (1)
